# cellular response to topologically incorrect protein (GO:0035967)

Organism: Caenorhabditis elegans
Source: WormEnrichr library Coexpression Predicted GO Biological Process 2018
Set type: genes predicted for the term from their co-expression with genes already linked to it

Genes (198):
ctsa-1.1, pifk-1A, copb-1, alkb-8, copg-1, qns-1, tat-3, C01B10.3, acly-1, nuo-5, aman-3, F22G12.4, vps-35, npp-9, gfat-1, cyld-1, cnt-1, wars-1, glna-1, gly-3, smgl-1, erm-1, pcf-11, mars-1, mrp-7,
men-1, agef-1, rme-8, luc-7L3, farl-11, hpo-11, sqv-6, lin-36, rack-1, ints-1, wrn-1, ego-2, F44E7.4, kars-1, srpa-72, xpd-1, skih-2, marc-6, tars-1, hipr-1, clh-5, eat-17, scc-2, unc-116, cct-4,
cpl-1, par-1, Y41D4A.4, copd-1, nurf-1, pab-1, ntl-3, vbh-1, ears-1, gcn-1, coq-8, fce-1, uba-2, copb-2, R06F6.8, inpp-5K, cra-1, gld-4, pitr-1, atad-3, pezo-1, dhhc-7, copa-1, gsy-1, slc-17.5,
fars-1, cebp-1, R08F11.1, sec-23, epg-5, Y54E2A.4, pph-5, ncr-1, cand-1, B0303.11, pgm-1, dnj-13, sec-16A.1, rps-4, rde-12, iars-2, spl-3, gon-2, T04A8.7, clp-7, pek-1, nprt-1, par-4, fkb-6, tsg-101,
aars-2, rabx-5, nsun-2, sec-31, cdc-48.2, iars-1, acly-2, abce-1, hsp-90, K02F3.2, pigk-1, pod-2, atx-2, tat-5, eel-1, trpp-8, cmtr-1, hsp-1, cept-2, cars-1, emb-8, egl-4, hsp-70, erfa-3, zyg-8,
gmps-1, mel-28, gck-3, atl-1, dhhc-8, csr-1, cogc-1, vps-54, cul-3, tbc-14, npp-14, daf-2, egl-45, hsp-4, vps-11, rpn-1, fln-1, let-711, hsp-6, elo-3, letm-1, gex-3, rle-1, tftc-1, taf-6.2,
ipla-1, hecd-1, tsn-1, hsp-16.41, sel-2, eelo-2, fat-6, nxf-1, lin-41, dyci-1, klf-1, zyg-9, chc-1, pde-2, epg-3, pad-1, snf-6, Y59C2A.2, rme-1, gap-3, hip-1, uso-1, spg-7, ccct-1, sti-1,
ttc-7, hsp-60, hpo-29, clh-6, eif-3.B, skn-1, acl-8, cls-2, catp-3, abcf-3, let-765, cogc-4, haf-2, psme-4, sqv-4, eat-6, vacl-14, pygl-1, rpn-2, uba-1, ubr-1, ppfr-4, tbc-9
